gamma-aminobutyric acid secretion, neurotransmission
Mus musculus, Gene Ontology annotations

The regulated release of gamma-aminobutyric acid by a cell, in which the gamma-aminobutyric acid acts as a neurotransmitter.

Identifier: GO:0061534
Parent terms: is a neurotransmitter secretion; is a gamma-aminobutyric acid secretion; part of synaptic transmission, GABAergic
Aspect: biological process
Evidence codes: IEA electronic annotation; IGI genetic interaction; IMP mutant phenotype; ISO sequence orthology

Genes annotated directly (5):
- Best1 (bestrophin 1): involved in, IMP (occurs in Bergmann glial cell) PMID:20929730
- Crh (corticotropin releasing hormone): involved in, ISO; IEA
- Nf1 (neurofibromin 1): acts upstream of or within, IGI with Pak1 PMID:25242307
- Pak1 (p21 (RAC1) activated kinase 1): acts upstream of or within, IGI with Nf1 PMID:25242307
- Pnoc (prepronociceptin): involved in, ISO; IEA
